Phospholipid transporting atpases (ATPIV)
Drosophila melanogaster, FlyBase gene groups

Identifier: FBgg0000707
Parent terms: subgroup of P4-atpase phospholipid flippase subunits (FLIP-P4); subgroup of P-type atpases (P-ATPASE)

Members (6):
CG33298, ATP8B, CG9981, CG4301, ATP8A, CG31729
